Organism: Canis lupus familiaris
Source: Gene Ontology annotations
Aspect: biological process
Evidence codes: IEA electronic annotation; ISS sequence or structural similarity

Genes annotated directly (1):
- TGFB1 (transforming growth factor beta 1): involved in, IEA; ISS

Genes annotated directly: involved in, IEA (18):
ACVR1 ATOH8 BMP10 BMP4 BMP7 BMPER BMPR1A BMPR2 ENG GDF11 GDF2 GDF5 GDF7 INHBA SMAD4 TGFB2 TGFBR2 TGFBR3

GO term: positive regulation of SMAD protein signal transduction
Any process that increases the rate, frequency or extent of SMAD protein signal transduction.
Identifier: GO:0060391
Parent terms: is a regulation of SMAD protein signal transduction; is a positive regulation of transmembrane receptor protein serine/threonine kinase signaling pathway; is a positive regulation of intracellular signal transduction
Regulates: positively regulates SMAD protein signal transduction
